Organism: Candida albicans SC5314
Source: Candida Genome Database phenotype annotations

Genes whose perturbation gives this phenotype (1):
- NPR1 (serine/threonine protein kinase): null, homozygous diploid, classical genetics PMID:21278231

Phenotype: utilization of nitrogen source: decreased (threonine)
Parent terms: is a utilization of nitrogen source: decreased
